Organism: Homo sapiens
Source: Enrichr library Rummagene signatures
Set type: gene sets mined from supplementary tables of open-access papers
Resource: https://rummagene.com/

Labelled up (20):
- LILRA3 (leukocyte immunoglobulin like receptor A3)
- CD96 (CD96 molecule)
- ELANE (elastase, neutrophil expressed)
- VPREB1 (V-set pre-B cell surrogate light chain 1)
- CSGALNACT1 (chondroitin sulfate N-acetylgalactosaminyltransferase 1)
- LILRA6 (leukocyte immunoglobulin like receptor A6)
- LILRA4 (leukocyte immunoglobulin like receptor A4)
- LILRB5 (leukocyte immunoglobulin like receptor B5)
- DYRK2 (dual specificity tyrosine phosphorylation regulated kinase 2)
- LILRB2 (leukocyte immunoglobulin like receptor B2)
- JCHAIN (joining chain of multimeric IgA and IgM)
- ITM2C (integral membrane protein 2C)
- LILRB1 (leukocyte immunoglobulin like receptor B1)
- LILRA2 (leukocyte immunoglobulin like receptor A2)
- IL6R (interleukin 6 receptor)
- ITGAL (integrin subunit alpha L)
- SLC2A5 (solute carrier family 2 member 5)
- LILRA1 (leukocyte immunoglobulin like receptor A1)
- ACY3 (aminoacylase 3)
- LDLRAD4 (low density lipoprotein receptor class A domain containing 4)

Gene list: PMC5884424-NIHMS74384-supplement-Supplementary Table 10.Xlsx-Deg GMP Vs CMP up-Unnamed 0
Study: PMC5884424
